Organism: Caenorhabditis elegans
Source: WormEnrichr library GO Biological Process GeneRIF
Set type: genes linked to the term through PubMed papers that mention both

Genes (21):
- agef-1 (SEC7 domain-containing protein)
- arf-5 (ADP-ribosylation factor)
- cdt-2 (WD_REPEATS_REGION domain-containing protein)
- daf-16 (Forkhead box protein O)
- egl-1 (Programmed cell death activator egl-1)
- eps-8 (SAM domain-containing protein;SH3 domain-containing protein)
- erm-1 (Moesin/ezrin/radixin homolog 1)
- let-23 (Receptor tyrosine-protein kinase let-23;receptor protein-tyrosine kinase)
- let-60 (Ras protein let-60)
- lin-12 (lin-12/Notch intracellular domain)
- lin-3 (EGF-like domain-containing protein;Protein lin-3)
- lin-35 (Retinoblastoma-like protein homolog lin-35)
- lin-39 (Homeobox protein lin-39)
- mir-61 (ncRNA)
- plc-1 (1-phosphatidylinositol 4,5-bisphosphate phosphodiesterase epsilon-1;Phosphoinositide phospholipase C)
- rom-1 (Rhomboid-related protein 1)
- sos-1 (Son of sevenless homolog)
- ten-1 (EGF-like domain-containing protein;Teneurin-1;Tox-GHH domain-containing protein)
- unc-101 (AP-1 complex subunit mu-1-I;MHD domain-containing protein)
- vab-23 (C4H2-type domain-containing protein)
- vav-1 (Protein vav;Protein vav-1)

Set: regulation of epidermal growth factor receptor signaling pathway (GO:0042058)
